D-xylulose reductase activity
Arabidopsis thaliana, Gene Ontology annotations

Catalysis of the reaction: NAD+ + xylitol = D-xylulose + H+ + NADH.

Identifier: GO:0046526
Synonyms: xylitol dehydrogenase activity
Parent terms: is a oxidoreductase activity, acting on the CH-OH group of donors, NAD or NADP as acceptor; is a hexitol dehydrogenase activity
Aspect: molecular function
Evidence codes: IBA biological aspect of ancestor; IDA direct assay; IEA electronic annotation

Genes annotated directly (1):
- AT5G51970 (GroES-like zinc-binding alcohol dehydrogenase family protein): enables, IDA PMID:23498864; IEA; IBA
